Organism: Homo sapiens
Source: Gene Ontology annotations
Aspect: biological process
Evidence codes: IDA direct assay; IEA electronic annotation; TAS traceable author statement

Genes annotated directly (3):
- HLTF (helicase like transcription factor): involved in, IDA PMID:40680746
- DNMT1 (DNA methyltransferase 1): involved in, TAS PMID:20820192; IDA PMID:26070743
- UHRF1 (ubiquitin like with PHD and ring finger domains 1): involved in, IDA PMID:17673620; IDA PMID:21489993; IDA PMID:23022729; IDA PMID:24013172; 6 more

GO term: chromosomal DNA methylation maintenance following DNA replication
The process that maintains methylated cytosine in newly synthesized DNA following DNA replication. After the establishment of novel DNA methylation marks, the newly created patterns must be faithfully transmitted by maintenance DNA methyltransferases during cell division.
Identifier: GO:0141119
Synonyms: DNA methylation maintenance following cell division; DNA methylation maintenance following DNA replication; genome methylation maintenance following DNA replication
Parent terms: is a chromatin organization
